GOBP_POSITIVE_REGULATION_OF_NATURAL_KILLER_CELL_ACTIVATION
Mus musculus, MSigDB 2026.2.Mm, GO biological process

positive regulation of natural killer cell activation

Exact source: GO:0032816

Members (28):
Bloc1s6, Stat5b, Flt3l, Hps1, Il12rb2, Ticam1, Il15, Lyst, Zbtb1, Il21, Il12rb1, Tyrobp, Stat5a, Gas6, Axl, Bloc1s3, Tyk2, Il18, Tox, Ulbp1, Il12b, Rasgrp1, Il15ra, Jak2, Il23a,
Il12a, Cd244a, Irf1
